Organism: Homo sapiens
Source: Enrichr library Jensen COMPARTMENTS
Set type: proteins located in a subcellular compartment
Resource: http://compartments.jensenlab.org/

Genes (60):
ACHE ACTN1 AGRN AKAP13 CAPN3 CNTNAP2 CSRP3 DACT2 DAG1 DDX27 DMD DSPP DTNA EIF3A FKRP FKTN FRS2 FYN GALC GLDN GNPDA1 GPNMB HFM1 HSPG2 ILK
ITGA1 ITGA3 ITGA7 ITGB4 KCNA2 LAMA1 LAMA2 LGALS3 MAPK11 MAPK14 MBP MDK MMP2 MMP9 MUSK NDRG1 NFASC NID1 NUMBL PHYH POMGNT1 POMT1 PRIMA1 PRX RN7SL1
S100A1 SDC1 SDC3 SELENON SGCA SGCD SGCG SOX10 TNC UTRN

Gene set: laminin-2 complex
